Gene set: RVH-421
Species: Homo sapiens
Database: Harmonizome dataset GDSC Cell Line Gene Expression Profiles
Set type: cell line
Association: gene-cell line associations by differential expression of gene across cell lines
Measurement: gene expression by microarray

High expression (185):
TBC1D4, KDR, MTMR2, HTR2B, TRAK2, PLXNC1, HTN1, NUP50, HIBCH, MMP8, ACVR1, PI15, G3BP2, HCG4, MEX3C, ZFYVE16, CTSK, EDNRB, SPINK5, ANKS1A, ATP6V1B2, PLA1A, LRP12, DLL3, TM9SF4,
CCL18, TMEM126B, SPARCL1, COQ10B, LRRFIP2, SLC17A6, ROPN1B, LPXN, PPP1R3C, BFAR, THBS2, CYP20A1, NEDD4L, PMP2, CPN1, ZNF280A, NDUFS1, TRPM1, STX7, UBL3, B4GALT6, PLTP, CLCN3, SGCD, JRKL,
ENDOD1, BECN1, KCNJ13, PARVB, RBM3, CD36, PYGB, ARSB, HSPB2, ALG8, TMEM135, MREG, FABP7, BTN2A2, PACSIN2, KCNAB1, ZNF106, RAB38, TESK2, MIA, HK2, MLANA, CYP7B1, CDH19, ST3GAL6,
MOSPD2, CA8, RALGAPB, CITED1, ZNF557, S100B, BEST1, SYNGR1, CREBL2, NOX5, BIRC2, OSTM1, GPM6B, GAS2, SPON2, RAP1GDS1, MXI1, AGA, PKD2, RGS20, LY96, TMEM140, RCAN1, NARS2, APOD,
SLC45A2, KCNN2, SLC25A32, CNTN6, FBXL7, CCDC90B, TYRP1, TYR, BCL2A1, TDRD3, AMDHD2, NT5DC3, SNCA, CRTAP, ASAH1, MYEF2, PIK3C3, ZNF432, GDPD5, FARP2, ZC3H13, NPC1, PICALM, CDK2, DGKI,
CDK5R1, SH3TC2, MSRA, TRIM48, AP1S2, CHORDC1, PLP1, PARN, CNOT4, LONP2, HPS5, FBXO7, GREB1, TMEM131, HEMK2, SLC5A4, CUBN, KAT2B, ARSA, PDE3B, SDCBP, ATP6V1H, F2, MYO5A, SNX10,
MMP1, RANBP10, PHLDA1, SPRY2, STXBP1, KLHL41, PLN, MCOLN3, MITF, NELL1, LSM8, ADAMTS3, HOXB13, MYO10, TGS1, TRAF3IP2, CAP2, GHR, CARMIL1, CST1, ZNF80, DCT, SERPINB8, RCHY1, DAAM2,
UBXN8, BHLHE41, ABCB4, SLC39A14, PPP2CB, SRSF8, PMEL, DYNC2H1, INPP4B, MYO9B

Low expression (323):
DCUN1D2, FAM135A, ZFP37, PTMA, PPP1R14D, SH3GL3, GPKOW, COPG2IT1, KMT2A, HDAC7, PIAS1, EGLN3, ORC1, ELSPBP1, CRABP2, LRRC15, SLCO1A2, SHB, NANOG, CILP, CYP2B7P, SCN10A, H4C6, FDPS, CD34,
DNAJC17, TUT1, TMPRSS5, H2AC17, ZNF609, FPR1, PLAAT2, AOC2, SULT1E1, NCAPD3, MCM10, B3GALT4, SIGLEC9, BEX1, SRF, COLEC10, CDC25C, LUZP2, GJB3, NSFL1C, RBMXL2, NEUROD1, AGAP4, AGTR2, IRX4,
OR1D2, CLDN11, SHPRH, KAT8, TUBA4A, CEACAM7, CEACAM4, GPR176, RAMP1, TUBGCP4, HLA-DQB2, WDR62, PXMP2, TAF15, CCDC33, NFRKB, CNTNAP2, OLFM1, GUCA1B, LMNB1, SIX5, LBR, STEAP4, SNRPG, STXBP2,
GSDMB, UBE2I, CALCR, ZFPM2, ZMYM3, SLCO2A1, MED14, SF3A3, SLC14A1, RASGRP2, LHCGR, ULBP2, PRIM2, CAMK2G, BCO1, IKZF4, SLCO2B1, NEIL3, NAG18, P2RY6, ARID3B, GALNT6, ZNF484, PSG5, CYP3A43,
PCDHGB5, SLC35F2, CNKSR1, ZNF460, LAT, SYNPO2L, ULBP1, SMC3, TOR3A, CD24, ARHGAP35, ATP8A1, H1-2, OPRPN, ALOX12, PLA2G4B, TAF5, SOX14, LTB4R, PSMA4, GADD45G, KYAT1, USP1, SCD5, RRM1,
LYPD3, PCDHGA1, CD6, PCDHA6, MMP19, ACSBG2, GABRR1, GRM7, YY1AP1, PDE1A, TNNI3, MAS1, PPL, UBAC1, PTH2R, SUMO4, CLEC16A, ANKLE2, PTPN18, CFHR2, GTF2I, CYP4A11, RAG2, NCF2, KCNJ3,
NBR2, CD53, BCORL1, NOL10, C1QTNF3, NUCKS1, ROS1, CDKN2A, SUSD4, PPP1R13L, CA7, KLRB1, SPAG6, LIFR, SEMA4D, GABPB1-IT1, TRPV1, CELA2B, SORL1, CYP4F3, PPIG, CMKLR1, EIF4A3, NOSIP, HOXA6,
PHOX2B, PPEF2, CLU, THOC2, NUP85, SYNGR4, UPK1B, GPR45, TACC3, MMRN1, ETV7, TM7SF2, TFDP1, H2AX, BUB3, CSH1, SRSF2, DIAPH3, GJA8, PLAC8, CFB, DDX51, DPPA4, SLC7A4, FGF17,
TCF3, GH1, KLRC3, TAS2R10, AQP6, PI3, ARF1P1, FBXW4P1, MVK, SELL, CEL, CDH15, MAGI1, TK1, TMPRSS11D, TGFB3, MDFI, SGF29, CD300C, GJC1, LRCH4, THAP11, C4BPA, PTPN6, IGLV2-14,
CYSLTR1, MSTN, POU3F1, PILRA, OR52A1, NSD2, WNT8B, AKR1A1, IGHD, FLNC, P2RX1, PHF10, APBB2, PPP2R1B, EPN3, ABHD8, CKS1B, APOF, MKKS, GPR35, ATP2B2, SLC25A23, TACSTD2, DMP1, ARID1A,
ZNF302, CLCA1, VPREB3, DEFB1, IL11RA, CD5L, AKAP8L, DCAKD, CDC42SE2, DDX54, PLA2G5, BMP5, CNNM3, KIFC1, DNAJC9, MYOM1, KCNIP1, MCM2, SLC6A16, ZFHX2, PSD4, GTF3C5, GNPAT, FGF1, P2RY4,
SLC25A10, ICAM2, SYNPO, SPAG11B, TPR, CYP2A6, RCE1, TERT, TBX6, EIF5B, TDP1, CPNE7, ADCYAP1R1, PTPRD, NMU, ST6GALNAC4, HDGF, IL17RB, PARD6B, PPIH, ACAT2, TIMM17B, SIT1, POLD2, CCNP,
NME6, SERPINF2, CPE, MOGS, ONECUT2, AMIGO2, SLC37A4, H2AZ2, RGS16, LLGL1, DDX46, NOS3, BCL2L11, KRT2, EPPIN, SMC4, PTPRU, SSTR5, ZNF107, ARVCF, ENTPD3, RFC5, RHOF
